MP_INCREASED_T_HELPER_CELL_NUMBER
Mus musculus, MSigDB 2026.2.Mm, Mammalian Phenotype Ontology

increase in the number of an effector T cell that provides help in the form of secreted cytokines to other immune cells

Exact source: MP:0013763

Members (60):
Ackr4, Adcyap1, Apoe, B2m, Bsg, Card11, Clock, Col10a1, Dcaf15, Duoxa2, Dusp14, Entpd7, Fnip1, Id3, Ier3, Il13ra1, Il17b, Il17ra, Il2, Il9r, Irf1, Itgb2, Klhl6, Lat, Lgals9,
Lig4, Mbd2, Mir155, Mmp9, Mpp1, Ndfip1, Nfil3, Nlrp3, Nup210, Obox7, Pcsk9, Pdcd1, Pik3cd, Pip4k2c, Pnp, Polb, Psmb11, Pstpip1, Ptpn13, Rc3h1, Reg3g, Rinl, Scarf1, Siglech, Slc6a4,
Tap1, Tbx21, Tgfb1, Tlr7, Tnfsf12, Tnip1, Unc93b1, Vsig4, Vtcn1, Zc3h12d
